Set: VIP+ HSPB6+ Layer 1-3 GABAergic Neuron CL0000617
Species: Homo sapiens
Database: Enrichr library Azimuth Cell Types 2021
Set type: marker genes of a cell type
Resource: https://azimuth.hubmapconsortium.org/

Genes (10):
- TAC3 (tachykinin precursor 3)
- SLC22A3 (solute carrier family 22 member 3)
- SHISA8 (shisa family member 8)
- HSPB6 (heat shock protein family B (small) member 6)
- PTHLH (parathyroid hormone like hormone)
- KCNQ5 (potassium voltage-gated channel subfamily Q member 5)
- VIP (vasoactive intestinal peptide)
- NPAS3 (neuronal PAS domain protein 3)
- SEMA6D (semaphorin 6D)
- CNTN5 (contactin 5)
